Organism: Arabidopsis thaliana
Source: Gene Ontology annotations
Aspect: cellular component
Evidence codes: IDA direct assay; IEA electronic annotation; IMP mutant phenotype

Genes annotated directly (8):
- GRP19 (glycine-rich protein 19): located in, IDA PMID:26305561; IEA
- AT1G75920 (GDSL-like Lipase/Acylhydrolase superfamily protein): located in, IDA PMID:32374882
- GRP16 (glycine-rich protein 16): located in, IEA
- ABCG31 (pleiotropic drug resistance 3): located in, IMP PMID:24474628
- EXL6: located in, IEA
- EXL4: located in, IEA
- ABCG9 (ABC-2 type transporter family protein): located in, IMP PMID:24474628
- GRP17 (glycine rich protein 17): located in, IDA PMID:10655594; IDA PMID:26305561; IEA

GO term: pollen coat
A layer of extracellular matrix deposited onto the surface of the pollen wall upon disintegration of the tapetal layer of the anther wall in the late stages of pollen development. The composition of this material is highly heterogeneous and includes waxes, lipid droplets, small aromatic molecules, and proteins. The pollen coat is proposed to have many functions, such as holding pollen in the anther until dispersal, facilitation of pollen dispersal, protection of pollen from water loss and UV radiation, and facilitation of adhesion of pollen to the stigma.
Identifier: GO:0070505
Synonyms: pollenkitt; tryphine
Parent terms: is a specialized extracellular matrix
